# CTSC

Organism: Homo sapiens
Source: miEAA, miRTarBase mature

microRNAs (5):
hsa-miR-1-3p hsa-miR-199a-5p hsa-miR-30c-5p hsa-miR-375-3p hsa-miR-98-5p
